RFX5 (Homo sapiens): relations recorded in curated interaction databases

RFX5 interacts with ANKRA2 (IntAct/BioGRID) [PMID 22649097, 25752541, 28514442, 33961781]; APEX1 (BioGRID) [PMID 28986522]; APP (BioGRID) [PMID 21244100]; AR (IntAct/BioGRID) [PMID 33640491]; ATF2 (BIND) [PMID 15546613]; CDC5L (IntAct) [PMID 20467437]; CDC73 (IntAct/BioGRID) [PMID 26496610]; CDV3 (BioGRID) [PMID 22939629]; CFAP298 (IntAct) [PMID 35914814]; CIITA (IntAct/BioGRID/HPRD) [PMID 9177217, 10938133, 11003667, 12697811, 26871568]; COL1A2 (IntAct) [PMID 16464847]; CREB1 (BioGRID) [PMID 23671189]; CSTF2T (IntAct/BioGRID) [PMID 28514442, 33961781]; E2F1 (BIND) [PMID 11799066, 11799067, 15706352, 15731768]; E2F2 (BIND) [PMID 15706352]; E2F3 (BIND) [PMID 15706352]; E2F4 (BIND) [PMID 11799066, 11799067, 15525513, 15706352, 15782160, 15861133]; ECT2 (BioGRID) [PMID 31586073]; EGR2 (BIND) [PMID 11909874]; EGR3 (BIND) [PMID 11909874]; EWSR1 (BioGRID) [PMID 24999758]; FEV (IntAct/BioGRID) [PMID 35140242]; FOXM1 (BIND) [PMID 15654331]; GIGYF2 (IntAct/BioGRID) [PMID 26496610]; H2BC10 (IntAct/BioGRID) [PMID 25281560, 34079125].
RFX5 interacts with H2BC4 (IntAct/BioGRID) [PMID 25281560, 34079125]; H2BC6 (IntAct/BioGRID) [PMID 25281560, 34079125]; H2BC7 (IntAct/BioGRID) [PMID 25281560, 34079125]; H2BC8 (IntAct/BioGRID) [PMID 25281560, 34079125]; H3-3A (BioGRID) [PMID 36089195]; H3-3B (BioGRID) [PMID 36089195]; H3C1 (IntAct/BioGRID) [PMID 25281560, 29568061, 36089195]; H3C10 (IntAct/BioGRID) [PMID 25281560, 29568061, 36089195]; H3C11 (IntAct/BioGRID) [PMID 25281560, 29568061, 36089195]; H3C12 (IntAct/BioGRID) [PMID 25281560, 29568061, 36089195]; H3C2 (IntAct/BioGRID) [PMID 25281560, 29568061, 36089195]; H3C3 (IntAct/BioGRID) [PMID 25281560, 29568061, 36089195]; H3C4 (IntAct/BioGRID) [PMID 25281560, 29568061, 36089195]; H3C6 (IntAct/BioGRID) [PMID 25281560, 29568061, 36089195]; H3C7 (IntAct/BioGRID) [PMID 25281560, 29568061, 36089195]; H3C8 (IntAct/BioGRID) [PMID 25281560, 29568061, 36089195]; H4C1 (BioGRID) [PMID 30804502]; H4C11 (BioGRID) [PMID 30804502]; H4C12 (BioGRID) [PMID 30804502]; H4C13 (BioGRID) [PMID 30804502]; H4C14 (BioGRID) [PMID 30804502]; H4C15 (BioGRID) [PMID 30804502]; H4C16 (BioGRID) [PMID 30804502]; H4C2 (BioGRID) [PMID 30804502]; H4C3 (BioGRID) [PMID 30804502].
RFX5 interacts with H4C4 (BioGRID) [PMID 30804502]; H4C5 (BioGRID) [PMID 30804502]; H4C6 (BioGRID) [PMID 30804502]; H4C8 (BioGRID) [PMID 30804502]; H4C9 (BioGRID) [PMID 30804502]; HDAC2 (IntAct/BioGRID/HPRD) [PMID 16464847]; HDAC4 (BioGRID) [PMID 15964851]; HLA-DRA (IntAct) [PMID 7744245]; HSPA2 (BioGRID) [PMID 33961781]; JARID2 (BIND) [PMID 15542826]; JUN (BIND) [PMID 15546613]; KDM5A (BIND) [PMID 15949438]; KIF23 (BioGRID) [PMID 31586073]; LSM7 (BioGRID) [PMID 22939629]; MAX (BIND) [PMID 12808131]; MBD1 (BIND) [PMID 14633992]; MECP2 (BIND) [PMID 14633992]; MED6 (BIND) [PMID 15808511]; MLLT1 (BioGRID) [PMID 20431927]; MOV10 (BioGRID) [PMID 22658674]; MRPL53 (BioGRID) [PMID 22939629]; MTHFD2 (BioGRID) [PMID 35831314]; MYC (BIND) [PMID 12808131]; NDUFA2 (BioGRID) [PMID 22939629]; NDUFA7 (BioGRID) [PMID 22939629].
RFX5 interacts with NFIX (IntAct/BioGRID) [PMID 35140242]; NFYC (IntAct/BioGRID) [PMID 35140242]; NXF1 (BioGRID) [PMID 22658674]; PARP1 (BIND/BioGRID) [PMID 15808511, 34079125]; PAX6 (IntAct/BioGRID) [PMID 35140242]; POLR2A (BIND) [PMID 15899964]; PPARG (BioGRID) [PMID 17611194]; RB1 (BIND) [PMID 15949438]; RBL2 (BIND) [PMID 15525513, 15861133]; RBMS1 (BioGRID) [PMID 22939629]; RFX7 (IntAct/BioGRID) [PMID 28514442, 33961781]; RFXANK (IntAct/BioGRID/HPRD) [PMID 10825209, 10938133, 15964851, 20211142, 22649097, 25752541 and 2 more]; RFXAP (IntAct/BioGRID/HPRD) [PMID 9118943, 10938133, 20732328, 26496610, 28514442, 33961781]; RHOBTB1 (BIND) [PMID 15949438]; RPS19 (BioGRID) [PMID 22939629]; SIN3B (IntAct/HPRD) [PMID 16464847]; SLC16A11 (IntAct) [PMID 28666119]; SLIRP (BioGRID) [PMID 22939629]; SMARCA4 (BIND) [PMID 15780937]; SRPRB (BioGRID) [PMID 22939629]; STK38L (IntAct) [PMID 30108113]; TAF1 (BIND) [PMID 12808131, 15899964, 15988478]; TERF2IP (BioGRID) [PMID 34079125]; THRA (BIND) [PMID 15808511]; TRIM37 (BioGRID) [PMID 32908313].
RFX5 interacts with U2SURP (BioGRID) [PMID 33961781]; ZBTB33 (BIND) [PMID 15543138].
RFX5 is in a complex with RFXANK (IntAct/CORUM) [PMID 14681455, 20637319, 20732328]; RFXAP (IntAct/CORUM) [PMID 14681455, 20637319, 20732328].